# GOBP_NEGATIVE_REGULATION_OF_TYPE_I_INTERFERON_PRODUCTION

Organism: Homo sapiens
Source: MSigDB 2026.2.Hs, GO biological process

negative regulation of type I interferon production

Members (50):
- ILRUN (inflammation and lipid regulator with UBA-like and NBR1-like domains)
- ITCH (itchy E3 ubiquitin protein ligase)
- DHX58 (DExH-box helicase 58)
- RBX1 (ring-box 1)
- GBP7 (guanylate binding protein 7)
- KAT8 (lysine acetyltransferase 8)
- IL10 (interleukin 10)
- ATG12 (autophagy related 12)
- XAF1 (XIAP associated factor 1)
- TASOR2 (transcription activation suppressor family member 2)
- IRF2 (interferon regulatory factor 2)
- SIGLEC1 (sialic acid binding Ig like lectin 1)
- BANF1 (barrier to autointegration nuclear assembly factor 1)
- MORC3 (MORC family CW-type zinc finger 3)
- CUL3 (cullin 3)
- IRGM (immunity related GTPase M)
- IFT54 (intraflagellar transport 54)
- TYROBP (transmembrane immune signaling adaptor TYROBP)
- QKI (QKI, KH domain containing RNA binding)
- CTPS1 (CTP synthase 1)
- MIR21 (microRNA 21)
- TRIM27 (tripartite motif containing 27)
- RELB (RELB proto-oncogene, NF-kB subunit)
- CYLD (CYLD lysine 63 deubiquitinase)
- MPHOSPH8 (M-phase phosphoprotein 8)
- MIR26B (microRNA 26b)
- PTPRS (protein tyrosine phosphatase receptor type S)
- CACTIN (cactin, spliceosome C complex subunit)
- HAVCR2 (hepatitis A virus cellular receptor 2)
- LILRB1 (leukocyte immunoglobulin like receptor B1)
- PPM1B (protein phosphatase, Mg2+/Mn2+ dependent 1B)
- REL (REL proto-oncogene, NF-kB subunit)
- ATG5 (autophagy related 5)
- ACOD1 (aconitate decarboxylase 1)
- NPLOC4 (NPL4 homolog, ubiquitin recognition factor)
- UFD1 (ubiquitin recognition factor in ER associated degradation 1)
- OTUD5 (OTU deubiquitinase 5)
- PPHLN1 (periphilin 1)
- GPATCH3 (G-patch domain containing 3)
- TRAIP (TRAF interacting protein)
- SIRPA (signal regulatory protein alpha)
- YY1 (YY1 transcription factor)
- RNF216 (ring finger protein 216)
- NLRC3 (NLR family CARD domain containing 3)
- KLHL22 (kelch like family member 22)
- PTPN11 (protein tyrosine phosphatase non-receptor type 11)
- LILRA4 (leukocyte immunoglobulin like receptor A4)
- PYCARD (PYD and CARD domain containing)
- DDX56 (DEAD-box helicase 56)
- RNF125 (ring finger protein 125)

Exact source: GO:0032480
